# SUMO binding (GO:0032183)

Organism: Homo sapiens
Source: miEAA, GO Annotations indirect mature

microRNAs (320):
hsa-let-7b-5p, hsa-let-7e-5p, hsa-miR-1-3p, hsa-miR-100-5p, hsa-miR-101-3p, hsa-miR-10a-5p, hsa-miR-1185-1-3p, hsa-miR-1185-2-3p, hsa-miR-1247-3p, hsa-miR-1252-3p, hsa-miR-1257, hsa-miR-125a-5p, hsa-miR-125b-5p, hsa-miR-1273h-5p, hsa-miR-1275, hsa-miR-1277-5p, hsa-miR-128-3p, hsa-miR-129-5p, hsa-miR-130a-3p, hsa-miR-130b-3p, hsa-miR-133a-3p, hsa-miR-136-5p, hsa-miR-144-3p, hsa-miR-146a-5p, hsa-miR-146b-5p,
hsa-miR-149-3p, hsa-miR-155-5p, hsa-miR-15a-5p, hsa-miR-15b-5p, hsa-miR-16-1-3p, hsa-miR-16-5p, hsa-miR-181a-5p, hsa-miR-181b-5p, hsa-miR-181c-5p, hsa-miR-181d-5p, hsa-miR-1827, hsa-miR-18a-5p, hsa-miR-190a-3p, hsa-miR-1910-3p, hsa-miR-192-5p, hsa-miR-193b-3p, hsa-miR-195-5p, hsa-miR-196b-5p, hsa-miR-197-3p, hsa-miR-19a-3p, hsa-miR-19b-3p, hsa-miR-200c-3p, hsa-miR-2054, hsa-miR-21-5p, hsa-miR-211-3p,
hsa-miR-215-5p, hsa-miR-216a-3p, hsa-miR-219b-3p, hsa-miR-22-3p, hsa-miR-223-5p, hsa-miR-2467-3p, hsa-miR-25-3p, hsa-miR-26a-5p, hsa-miR-27a-3p, hsa-miR-27b-3p, hsa-miR-297, hsa-miR-29a-3p, hsa-miR-29b-3p, hsa-miR-29c-3p, hsa-miR-301a-3p, hsa-miR-301b-3p, hsa-miR-302a-3p, hsa-miR-302b-3p, hsa-miR-302c-3p, hsa-miR-302c-5p, hsa-miR-302d-3p, hsa-miR-302e, hsa-miR-302f, hsa-miR-3074-3p, hsa-miR-30a-5p,
hsa-miR-30b-3p, hsa-miR-30b-5p, hsa-miR-30c-5p, hsa-miR-30d-5p, hsa-miR-30e-5p, hsa-miR-3123, hsa-miR-3160-3p, hsa-miR-3177-5p, hsa-miR-3192-5p, hsa-miR-32-5p, hsa-miR-320a-3p, hsa-miR-323a-3p, hsa-miR-323a-5p, hsa-miR-324-5p, hsa-miR-325, hsa-miR-328-3p, hsa-miR-329-3p, hsa-miR-330-5p, hsa-miR-335-5p, hsa-miR-34a-5p, hsa-miR-3612, hsa-miR-3614-3p, hsa-miR-362-3p, hsa-miR-363-3p, hsa-miR-3646,
hsa-miR-3666, hsa-miR-367-3p, hsa-miR-3671, hsa-miR-3680-3p, hsa-miR-3681-3p, hsa-miR-3689a-3p, hsa-miR-3689b-3p, hsa-miR-3689c, hsa-miR-3689d, hsa-miR-370-5p, hsa-miR-372-3p, hsa-miR-373-3p, hsa-miR-374a-5p, hsa-miR-376c-3p, hsa-miR-377-3p, hsa-miR-377-5p, hsa-miR-378a-3p, hsa-miR-382-3p, hsa-miR-382-5p, hsa-miR-3925-5p, hsa-miR-3941, hsa-miR-3942-5p, hsa-miR-410-3p, hsa-miR-411-5p, hsa-miR-423-3p,
hsa-miR-424-5p, hsa-miR-4252, hsa-miR-4257, hsa-miR-4259, hsa-miR-4262, hsa-miR-4270, hsa-miR-4282, hsa-miR-4295, hsa-miR-4308, hsa-miR-4329, hsa-miR-433-3p, hsa-miR-4422, hsa-miR-4441, hsa-miR-4443, hsa-miR-4462, hsa-miR-4471, hsa-miR-4487, hsa-miR-4501, hsa-miR-450b-5p, hsa-miR-4524a-5p, hsa-miR-4524b-5p, hsa-miR-4525, hsa-miR-4528, hsa-miR-454-3p, hsa-miR-454-5p,
hsa-miR-455-3p, hsa-miR-4643, hsa-miR-4645-3p, hsa-miR-4649-3p, hsa-miR-466, hsa-miR-4665-5p, hsa-miR-4666a-5p, hsa-miR-4693-3p, hsa-miR-4699-3p, hsa-miR-4703-5p, hsa-miR-4712-3p, hsa-miR-4715-3p, hsa-miR-4715-5p, hsa-miR-4716-5p, hsa-miR-4723-5p, hsa-miR-4728-5p, hsa-miR-4733-3p, hsa-miR-4764-3p, hsa-miR-4775, hsa-miR-4777-5p, hsa-miR-4786-5p, hsa-miR-4789-3p, hsa-miR-4789-5p, hsa-miR-4790-3p, hsa-miR-4798-3p,
hsa-miR-4799-5p, hsa-miR-484, hsa-miR-485-5p, hsa-miR-488-3p, hsa-miR-490-3p, hsa-miR-493-5p, hsa-miR-495-3p, hsa-miR-497-5p, hsa-miR-498-5p, hsa-miR-5010-5p, hsa-miR-5011-5p, hsa-miR-503-5p, hsa-miR-504-5p, hsa-miR-505-3p, hsa-miR-507, hsa-miR-508-3p, hsa-miR-5093, hsa-miR-510-5p, hsa-miR-511-3p, hsa-miR-513a-5p, hsa-miR-518d-5p, hsa-miR-518e-5p, hsa-miR-518f-5p, hsa-miR-519a-3p, hsa-miR-519a-5p,
hsa-miR-519b-3p, hsa-miR-519b-5p, hsa-miR-519c-3p, hsa-miR-519c-5p, hsa-miR-520a-3p, hsa-miR-520b-3p, hsa-miR-520c-3p, hsa-miR-520c-5p, hsa-miR-520d-3p, hsa-miR-520e-3p, hsa-miR-520g-5p, hsa-miR-522-5p, hsa-miR-523-5p, hsa-miR-526a-5p, hsa-miR-544a, hsa-miR-548aa, hsa-miR-548ac, hsa-miR-548ae-3p, hsa-miR-548ah-3p, hsa-miR-548aj-3p, hsa-miR-548am-3p, hsa-miR-548ap-3p, hsa-miR-548aq-3p, hsa-miR-548bb-3p, hsa-miR-548d-3p,
hsa-miR-548h-3p, hsa-miR-548j-3p, hsa-miR-548l, hsa-miR-548n, hsa-miR-548t-3p, hsa-miR-548x-3p, hsa-miR-548z, hsa-miR-552-5p, hsa-miR-557, hsa-miR-558, hsa-miR-5580-3p, hsa-miR-5589-3p, hsa-miR-567, hsa-miR-5688, hsa-miR-5698, hsa-miR-578, hsa-miR-589-5p, hsa-miR-590-5p, hsa-miR-591, hsa-miR-603, hsa-miR-6079, hsa-miR-6086, hsa-miR-6134, hsa-miR-615-3p, hsa-miR-622,
hsa-miR-625-5p, hsa-miR-628-3p, hsa-miR-633, hsa-miR-646, hsa-miR-6499-3p, hsa-miR-650, hsa-miR-6502-3p, hsa-miR-6509-5p, hsa-miR-651-5p, hsa-miR-6511a-5p, hsa-miR-6512-5p, hsa-miR-6516-5p, hsa-miR-652-3p, hsa-miR-664a-3p, hsa-miR-671-5p, hsa-miR-6732-3p, hsa-miR-6750-3p, hsa-miR-6751-5p, hsa-miR-6754-5p, hsa-miR-6758-5p, hsa-miR-6779-5p, hsa-miR-6780a-5p, hsa-miR-6785-5p, hsa-miR-6799-5p, hsa-miR-6800-5p,
hsa-miR-6802-5p, hsa-miR-6803-5p, hsa-miR-6828-5p, hsa-miR-6832-5p, hsa-miR-6835-3p, hsa-miR-6838-5p, hsa-miR-6843-3p, hsa-miR-6848-3p, hsa-miR-6851-5p, hsa-miR-6856-5p, hsa-miR-6867-5p, hsa-miR-6870-5p, hsa-miR-6872-3p, hsa-miR-6880-5p, hsa-miR-6883-5p, hsa-miR-6884-5p, hsa-miR-7-1-3p, hsa-miR-7-2-3p, hsa-miR-7106-5p, hsa-miR-7109-5p, hsa-miR-7111-5p, hsa-miR-7153-5p, hsa-miR-7154-5p, hsa-miR-744-5p, hsa-miR-769-5p,
hsa-miR-7702, hsa-miR-7845-5p, hsa-miR-7847-3p, hsa-miR-7851-3p, hsa-miR-7852-3p, hsa-miR-802, hsa-miR-8059, hsa-miR-8060, hsa-miR-8064, hsa-miR-8485, hsa-miR-875-3p, hsa-miR-877-3p, hsa-miR-885-5p, hsa-miR-889-3p, hsa-miR-9-5p, hsa-miR-92a-3p, hsa-miR-92b-3p, hsa-miR-93-3p, hsa-miR-941, hsa-miR-99a-5p
